Organism: Mus musculus
Source: Enrichr library MGI Mammalian Phenotype 2017
Set type: genes associated with a phenotype

Genes (16):
Cacna1f, Atoh7, Cabp4, Cacna2d4, Erc2, Prph2, Lpcat1, Large1, Asic3, Syne2, Rho, Uchl3, Crx, Lrp5, Trim2, Gja10

Gene list: MP:0008519 thin retinal outer plexiform layer
